REC8 (REC8 meiotic cohesin complex component)
Homo sapiens, TransmiR v3, ChIP-seq

Level 1: binding at a predicted promoter (1):
- hsa-mir-12136
